Organism: Aspergillus nidulans FGSC A4
Source: Gene Ontology annotations
Aspect: biological process
Evidence codes: IBA biological aspect of ancestor; IEA electronic annotation

Genes annotated directly (6):
- ANIA_05185 (RING-type E3 ubiquitin transferase MAG2): involved in, IBA
- ANIA_05721 (transcriptional repressor TCF25 family protein): involved in, IBA
- ANIA_09437 (ubiquitin-protein ligase RKR1): involved in, IBA; IEA
- ANIA_10769 (putative DUF814 domain protein): involved in, IBA
- cpcB (guanine nucleotide-binding protein subunit beta): involved in, IEA
- npl4 (nuclear protein localization protein 4): involved in, IEA

GO term: ribosome-associated ubiquitin-dependent protein catabolic process
The chemical reactions and pathways resulting in the breakdown of a protein or peptide encoded by an aberrant message and associated with a stalled ribosome. Degradation is initiated by the covalent attachment of a ubiquitin group, or multiple ubiquitin groups, to the ribosome-associated protein.
Identifier: GO:1990116
Synonyms: ribosome-associated ubiquitin-dependent protein breakdown; ribosome-associated ubiquitin-dependent protein catabolism; ribosome-associated ubiquitin-dependent protein degradation
Parent terms: is a proteasome-mediated ubiquitin-dependent protein catabolic process
